Organism: Arabidopsis thaliana
Source: Gene Ontology annotations
Aspect: biological process
Evidence codes: IBA biological aspect of ancestor; IDA direct assay; IMP mutant phenotype

Genes annotated directly (5):
- AT4G14740 (auxin canalization protein (DUF828)): acts upstream of or within, IDA PMID:29982821
- AT4G16670 (auxin canalization protein (DUF828)): acts upstream of or within, IDA PMID:29982821
- AT5G43870 (auxin canalization protein (DUF828)): acts upstream of or within, IDA PMID:29982821
- FKD1 (FORKED 1): acts upstream of or within, IDA PMID:29982821
- HAP13 (Clathrin adaptor complexes medium subunit family protein): acts upstream of or within, IMP PMID:23766365

Genes annotated directly: involved in, IBA (14):
AT2G18180, SFH3, AT5G56160, AT2G16380, COW1, AT4G39170, SFH12, AT2G21520, AT1G75370, AT1G55690, AT1G19650, AT5G47510, AT3G24840, SEC14

Further genes annotated to more specific terms (30):
- SEC8 (subunit of exocyst complex 8)
- SEC3A (exocyst complex component sec3A)
- SEC3B (exocyst complex component sec3B)
- AT4G24550 (Clathrin adaptor complexes medium subunit family protein)
- ALA3 (aminophospholipid ATPase 3)
- SEC15A (exocyst complex component sec15A)
- SEC15B (exocyst complex component sec15B)
- SYP43 (syntaxin of plants 43)
- EXO84B (exocyst complex component 84B)
- AT1G10730 (Clathrin adaptor complexes medium subunit family protein)
- SYP41 (syntaxin of plants 41)
- VSR2 (VACUOLAR SORTING RECEPTOR 2)
- VSR1 (vacuolar sorting receptor homolog 1)
- AT5G65950 (trafficking protein particle complex subunit-like protein)
- delta-ADR (delta-adaptin)
- SYP42 (syntaxin of plants 42)
- ACT7 (actin 7)
- AT3G60860 (SEC7-like guanine nucleotide exchange family protein)
- AT1G10385 (Vps51/Vps67 family (components of vesicular transport) protein)
- ADL6 (dynamin-like protein 6)
- SYP21 (syntaxin of plants 21)
- DAW1 (Transducin/WD40 repeat-like superfamily protein)
- SNX1 (sorting nexin 1)
- PAT2 (protein affected trafficking 2)
- AT5G12350 (Regulator of chromosome condensation (RCC1) family with FYVE zinc finger domain-containing protein)
- NSF (AAA-type ATPase family protein)
- AT1G10180 (LOW protein: exocyst complex component-like protein)
- ZIP4
- AT3G50860 (Clathrin adaptor complex small chain family protein)
- AT5G46630 (Clathrin adaptor complexes medium subunit family protein)

GO term: post-Golgi vesicle-mediated transport
The directed movement of substances from the Golgi to other parts of the cell, including organelles and the plasma membrane, mediated by small transport vesicles.
Identifier: GO:0006892
Synonyms: post-Golgi transport
Parent terms: is a Golgi vesicle transport
Child terms with annotated genes: Golgi to plasma membrane transport (17); Golgi to endosome transport (1); Golgi to vacuole transport (16)
